# Crtc3 (CREB regulated transcription coactivator 3)

Organism: Mus musculus
Source: TransmiR v3, literature

Activated microRNAs (1):
- mmu-mir-206: hib1b;SVF, Luciferase reporter assay; PMID 29784793
